Compounds and their targets, DGIdb
Organism: Homo sapiens
Each line gives the genes, then the name.

PPARA (agonist; GuideToPharmacology) -> NS-220
PPARA (agonist; GuideToPharmacology) -> AZD4619
PPARA (agonist; GuideToPharmacology) -> DRF 2519
PPARA (agonist; GuideToPharmacology) -> CP-775146
PPARA (agonist; GuideToPharmacology) -> PRISTANIC ACID
PPARA (agonist; GuideToPharmacology); PPARG (agonist; GuideToPharmacology) -> GW409544
PPARA (agonist; GuideToPharmacology); PPARG (agonist; GuideToPharmacology) -> LY-510929
PPARA (agonist; GuideToPharmacology); PPARG (agonist; GuideToPharmacology) -> LY-465608
PPARA (agonist; GuideToPharmacology); PPARG (agonist; GuideToPharmacology) -> REGLITAZAR
PPARA (agonist; GuideToPharmacology); PPARG (agonist; GuideToPharmacology) -> EDAGLITAZONE
PPARA (agonist; GuideToPharmacology); PPARG (agonist; GuideToPharmacology) -> TZD18
PPARA (agonist; GuideToPharmacology); PPARG (agonist; GuideToPharmacology); PPARD (agonist; GuideToPharmacology) -> (R)-16 [PMID: 32267688]
PPARA (agonist; GuideToPharmacology, TTD); PPARG (agonist; GuideToPharmacology) -> RAGAGLITAZAR
PPARA (inhibitor; GuideToPharmacology) -> GW6471
PPARD (DTC) -> CYCLOHEXANONE OXIME
PPARD (DTC) -> MOSAPRAMINE
PPARD (DTC) -> CLOCAPRAMINE
PPARD (DTC) -> CHLORPHRIFOS OXON
PPARD (DTC) -> DIPHENYLSULFANE
PPARD (DTC) -> PROGLUMETACIN
PPARD (DTC) -> ISOXABEN
PPARD (DTC) -> DECA-1,9-DIENE
PPARD (DTC) -> FTORMETAZINE
PPARD (DTC) -> GSK3787
PPARD (DTC); APEX1 (DTC) -> ASCORBYL PALMITATE
PPARD (DTC); AR (DTC) -> NSC-747270
PPARD (DTC); AR (DTC) -> NSC-747267
PPARD (DTC); AR (DTC) -> FOLPET
PPARD (DTC); AR (DTC); CACNA1G (TTD) -> PENFLURIDOL
PPARD (DTC); AR (DTC); NFE2L2 (DTC) -> IPCONAZOLE
PPARD (DTC); CASR (positive modulator; ChEMBL) -> CINACALCET HYDROCHLORIDE
PPARD (DTC); NFE2L2 (DTC); AR (DTC) -> BIOALLETHRIN S-CYCLOPENTENYL ISOMER
PPARD (DTC); PPARA (DTC); PPARG (DTC) -> PROSTAGLANDIN D2
PPARD (DTC); RXRA (DTC); AR (DTC) -> ABAMECTIN
PPARD (TTD) -> SAR351034
PPARD (TTD) -> PMID25416646-Compound-Figure5-C
PPARD (TTD) -> KD-3020
PPARD (TTD, TdgClinicalTrial) -> MBX-8025
PPARD (TdgClinicalTrial); PPARG (TdgClinicalTrial) -> DB-959
PPARD (agonist; ChEMBL) -> FONADELPAR
